thiopurine S-methyltransferase activity
Gallus gallus, Gene Ontology annotations

Catalysis of the reaction: S-adenosyl-L-methionine + a thiopurine = S-adenosyl-L-homocysteine + a thiopurine S-methylether.

Identifier: GO:0008119
Parent terms: is a S-methyltransferase activity; is a S-adenosylmethionine-dependent methyltransferase activity
Aspect: molecular function
Evidence codes: IBA biological aspect of ancestor; IEA electronic annotation

Genes annotated directly (1):
- DEK (DEK proto-oncogene): enables, IEA; IBA
